Organism: Homo sapiens
Source: Enrichr library GWAS Catalog 2025
Set type: genes mapped to variants associated with a trait
Resource: https://www.ebi.ac.uk/gwas

Genes (13):
- AKR1B10 (aldo-keto reductase family 1 member B10)
- C1D (C1D nuclear receptor corepressor)
- EPHB1 (EPH receptor B1)
- ERICH6B (glutamate rich 6B)
- FOXP1 (forkhead box P1)
- NAALADL2 (N-acetylated alpha-linked acidic dipeptidase like 2)
- NTM (neurotrimin)
- RNLS (renalase, FAD dependent amine oxidase)
- ROBO2 (roundabout guidance receptor 2)
- SATB1 (SATB homeobox 1)
- TLDC2 (TBC/LysM-associated domain containing 2)
- TMEM218 (transmembrane protein 218)
- TUB (TUB bipartite transcription factor)

Set: FAMILIAL LUNG ADENOCARCINOMA
